microRNA set: DCK
Species: Homo sapiens
Database: miEAA, miRTarBase mature

microRNAs (24):
- hsa-miR-548ah-5p
- hsa-miR-548az-5p
- hsa-miR-539-5p
- hsa-miR-890
- hsa-miR-3662
- hsa-miR-6844
- hsa-miR-4712-3p
- hsa-miR-128-3p
- hsa-miR-6830-3p
- hsa-miR-548t-5p
- hsa-miR-548n
- hsa-miR-3609
- hsa-miR-370-3p
- hsa-miR-511-5p
- hsa-miR-3074-5p
- hsa-miR-3978
- hsa-miR-148b-3p
- hsa-miR-1244
- hsa-miR-7152-5p
- hsa-miR-4522
- hsa-miR-5692a
- hsa-miR-6893-3p
- hsa-miR-513b-3p
- hsa-miR-31-3p
